C-C chemokine receptor type 8 (CCR8)
Therapeutic Target Database, clinical trial target

Gene: CCR8
Synonyms: TER1; GPRCY6; GPR-CY6; Chemokine receptor-like 1; Chemokine receptor CCR8; CMKBRL2; CMKBR8; CKRL1; CKR-L1; CDw198; CCR-8; CC-chemokine receptor CHEMR1; CC-CKR-8; CC chemokine receptor CHEMR1; C-C CKR-8
Class: GPCR rhodopsin
Function: May regulate monocyte chemotaxis and thymic cell line apoptosis. Alternative coreceptor with CD4 for HIV-1 infection. Receptor for the chemokine CCL1/SCYA1/I-309.

Drugs by highest clinical status
Phase 1: GS-1811
Discontinued in Phase 1: CCX-832 (antagonist)
Investigative: ZK 756326 (agonist); I-309 (binder); N-(4-phenylsulfamoyl-naphthalen-1-yl)-benzamide (inhibitor); N-{4-[(benzylamino)sulfonyl]-1-naphthyl}benzamide (inhibitor); viral macrophage inflammatory protein-II (antagonist)
